# Acanthocytosis

Organism: Homo sapiens
Source: Enrichr library DisGeNET
Set type: genes associated with a disease
Resource: https://www.disgenet.org

Genes (11):
APOB, CAD, GATA1, KCNN4, KEL, MTTP, PANK2, PIK3C2A, RN7SL263P, VPS13A, XK
